microRNA set: regulation of calcium ion transport (GO:0051924)
Species: Mus musculus
Database: miEAA, GO Annotations indirect mature

microRNAs (109):
- mmu-miR-3105-3p
- mmu-miR-1187
- mmu-miR-140-5p
- mmu-miR-2136
- mmu-miR-1954
- mmu-miR-466a-5p
- mmu-miR-669m-3p
- mmu-miR-669f-3p
- mmu-miR-150-5p
- mmu-miR-29a-3p
- mmu-miR-495-3p
- mmu-miR-466i-3p
- mmu-miR-30e-5p
- mmu-miR-346-3p
- mmu-miR-34b-5p
- mmu-miR-301b-3p
- mmu-miR-511-3p
- mmu-miR-466e-3p
- mmu-miR-2139
- mmu-miR-216a-5p
- mmu-miR-494-3p
- mmu-miR-5119
- mmu-miR-410-3p
- mmu-miR-3065-5p
- mmu-miR-195a-5p
- mmu-miR-19b-3p
- mmu-miR-297a-5p
- mmu-miR-742-3p
- mmu-miR-26a-5p
- mmu-miR-1198-5p
- mmu-miR-17-5p
- mmu-miR-429-3p
- mmu-miR-298-5p
- mmu-miR-27b-3p
- mmu-miR-3081-3p
- mmu-miR-344e-3p
- mmu-miR-133a-3p
- mmu-miR-449a-5p
- mmu-miR-3078-5p
- mmu-miR-222-3p
- mmu-miR-3098-3p
- mmu-miR-883b-3p
- mmu-miR-497a-5p
- mmu-miR-16-5p
- mmu-miR-758-3p
- mmu-miR-206-3p
- mmu-miR-664-3p
- mmu-miR-466e-5p
- mmu-miR-15a-5p
- mmu-miR-466n-3p
- mmu-miR-199a-5p
- mmu-miR-3473c
- mmu-miR-155-5p
- mmu-miR-340-5p
- mmu-miR-466d-3p
- mmu-miR-675-3p
- mmu-miR-1942
- mmu-miR-34a-5p
- mmu-miR-377-3p
- mmu-miR-669f-5p
- mmu-miR-669a-5p
- mmu-miR-223-3p
- mmu-miR-3090-5p
- mmu-miR-181a-5p
- mmu-miR-503-5p
- mmu-miR-466p-5p
- mmu-miR-129-5p
- mmu-miR-669p-5p
- mmu-miR-204-5p
- mmu-miR-297c-5p
- mmu-miR-764-5p
- mmu-miR-18a-5p
- mmu-miR-3074-2-3p
- mmu-miR-24-3p
- mmu-miR-124-3p
- mmu-miR-466k
- mmu-miR-883a-3p
- mmu-miR-511-5p
- mmu-miR-329-3p
- mmu-miR-467g
- mmu-miR-466d-5p
- mmu-miR-541-5p
- mmu-miR-7b-5p
- mmu-miR-343
- mmu-miR-466l-5p
- mmu-miR-3071-5p
- mmu-miR-218-5p
- mmu-miR-149-5p
- mmu-miR-654-3p
- mmu-miR-210-3p
- mmu-miR-1192
- mmu-miR-425-5p
- mmu-miR-5104
- mmu-miR-297b-5p
- mmu-miR-31-5p
- mmu-miR-669l-5p
- mmu-miR-188-5p
- mmu-miR-324-3p
- mmu-miR-362-3p
- mmu-miR-362-5p
- mmu-miR-466a-3p
- mmu-let-7b-5p
- mmu-miR-297b-3p
- mmu-miR-9-5p
- mmu-miR-1904
- mmu-miR-1a-3p
- mmu-miR-466i-5p
- mmu-miR-29b-3p
- mmu-miR-344d-3p
